Organism: Homo sapiens
Source: Orphanet rare diseases and associated genes

Associated genes (1):
- PNPLA2 (patatin like domain 2, triacylglycerol lipase): disease-causing germline mutation(s), PMID:17187067

Disease: Neutral lipid storage disease with myopathy
A form of neutral lipid storage disease characterized by adult onset of slowly progressive muscular weakness of the limbs and axial muscles, and accumulation of lipid droplets in the muscles and leukocytes.
Identifier: ORPHA:98908
Parent terms: is a Neutral lipid storage disease
